Set: antibody staining reduced WBPhenotype:0000425
Species: Caenorhabditis elegans
Database: WormEnrichr library RNAi Phenotypes WormBase 2018
Set type: genes associated with a phenotype

Genes (47):
acs-1, air-2, ama-1, arx-1, arx-5, ash-2, atg-7, bmk-1, bub-1, bub-3, car-1, coh-3, dlc-1, dnc-2, ego-1, emr-1, goa-1, hcp-1, him-1, htp-3, icp-1, lpin-1, mel-28, met-2, mrg-1,
npp-10, npp-2, npp-6, oma-1, oma-2, pal-1, par-3, rack-1, rec-8, scc-2, sec-16A.1, set-16, smf-1, smf-2, spn-4, tfg-1, tlk-1, vab-1, wdr-5.1, wsp-1, Y71A12B.10, zwl-1
